microRNA set: negative regulation of cellular defense response (GO:0051245)
Species: Mus musculus
Database: miEAA, GO Annotations mature

microRNAs (1):
mmu-miR-487b-3p
